GO term: purine nucleosidase activity
Species: Pseudomonas aeruginosa PAO1
Database: Gene Ontology annotations
Description: Catalysis of the reaction: a N-D-ribosylpurine + H2O = a purine + D-ribose.
Identifier: GO:0008477
Synonyms: purine nucleosidase reaction
Parent terms: is a hydrolase activity, hydrolyzing N-glycosyl compounds
Aspect: molecular function
Evidence codes: IBA biological aspect of ancestor; IMP mutant phenotype

Genes annotated directly (1):
- nuh (nonspecific ribonucleoside hydrolase): enables, IMP PMID:15995202; IBA
